GO term: endopeptidase activity
Species: Macaca mulatta
Database: Gene Ontology annotations
Description: Catalysis of the hydrolysis of internal, alpha-peptide bonds in a polypeptide chain.
Identifier: GO:0004175
Parent terms: is a peptidase activity
Child terms with annotated genes: aspartic-type endopeptidase activity (27); cysteine-type endopeptidase activity (81); metalloendopeptidase activity (109); serine-type endopeptidase activity (175); threonine-type endopeptidase activity (9); signal peptidase activity (6); oligopeptidase activity (1)
Aspect: molecular function
Further genes annotated only to more specific terms: 320
Evidence codes: IBA biological aspect of ancestor; IEA electronic annotation; ISS sequence or structural similarity

Genes annotated directly (6):
- NCSTN (nicastrin): contributes to, IEA
- CTSH (cathepsin H): enables, IEA; ISS
- IMMP2L (inner mitochondrial membrane peptidase subunit 2): enables, IBA; IEA
- TPP1 (tripeptidyl peptidase 1): enables, IBA; IEA
- LOC719235: enables, IEA; ISS
- MALT1 (MALT1 paracaspase): enables, IBA; IEA

Genes annotated directly: enables, IEA (63):
- MMP3 (matrix metallopeptidase 3)
- ECE1 (endothelin converting enzyme 1)
- CASP6 (caspase 6)
- CASP3 (caspase 3)
- CASP8 (caspase 8)
- CAPN7 (calpain 7)
- FAP (fibroblast activation protein alpha)
- PCSK5 (proprotein convertase subtilisin/kexin type 5)
- ADAM7 (ADAM metallopeptidase domain 7)
- GZMM (granzyme M)
- TRABD2A (TraB domain containing 2A)
- MMP1 (matrix metallopeptidase 1)
- PAPPA (pappalysin 1)
- SHH (sonic hedgehog signaling molecule)
- MMP14 (matrix metallopeptidase 14)
- MMP9 (matrix metallopeptidase 9)
- ATG4B (autophagy related 4B cysteine peptidase)
- MMP7 (matrix metallopeptidase 7)
- MME (membrane metalloendopeptidase)
- HTRA4 (HtrA serine peptidase 4)
- PCSK1 (proprotein convertase subtilisin/kexin type 1)
- PSEN1 (presenilin 1)
- ZMPSTE24 (zinc metallopeptidase STE24)
- LOC114674079
- CLPP (caseinolytic mitochondrial matrix peptidase proteolytic subunit)
- MMP12 (matrix metallopeptidase 12)
- KDM8 (lysine demethylase 8)
- ADAM17 (ADAM metallopeptidase domain 17)
- SNRPA1 (small nuclear ribonucleoprotein polypeptide A')
- KLK3 (kallikrein related peptidase 3)
- MBTPS1 (membrane bound transcription factor peptidase, site 1)
- BACE1 (beta-secretase 1)
- MMEL1 (membrane metalloendopeptidase like 1)
- PCSK2 (proprotein convertase subtilisin/kexin type 2)
- PIDD1 (p53-induced death domain protein 1)
- NLN (neurolysin)
- PCSK9 (proprotein convertase subtilisin/kexin type 9)
- FURIN (furin, paired basic amino acid cleaving enzyme)
- ADAMTS13 (ADAM metallopeptidase with thrombospondin type 1 motif 13)
- ACE2 (angiotensin converting enzyme 2)
- ADAMTS20 (ADAM metallopeptidase with thrombospondin type 1 motif 20)
- REN (renin)
- MMP20 (matrix metallopeptidase 20)
- PARL (presenilin associated rhomboid like)
- ADAM10 (ADAM metallopeptidase domain 10)
- TRABD2B (TraB domain containing 2B)
- ELANE (elastase, neutrophil expressed)
- CTSB (cathepsin B)
- MMP13 (matrix metallopeptidase 13)
- MMP10 (matrix metallopeptidase 10)
- TMEM59 (transmembrane protein 59)
- ADAMTS5 (ADAM metallopeptidase with thrombospondin type 1 motif 5)
- ACE (angiotensin I converting enzyme)
- ADAMTS15 (ADAM metallopeptidase with thrombospondin type 1 motif 15)
- F9 (coagulation factor IX)
- IDE (insulin degrading enzyme)
- ADAMTS3 (ADAM metallopeptidase with thrombospondin type 1 motif 3)
- MMP2 (matrix metallopeptidase 2)
- HTRA3 (HtrA serine peptidase 3)
- MMP8 (matrix metallopeptidase 8)
- F2 (coagulation factor II, thrombin)
- CORIN (corin, serine peptidase)
- RCE1 (Ras converting CAAX endopeptidase 1)

Genes annotated directly: enables, IBA (11):
LPA, PLG, PIK3IP1, IMMP1L, PSMB10, PSMB11, PSMB6, PSMB5, PSMB7, F7FPV8, PSMB9

Shown not to apply (2):
HGF MST1
